Organism: Homo sapiens
Source: Harmonizome dataset GO Biological Process Annotations
Set type: biological process
Association: gene-biological process associations from curated gene annotations
Measurement: association by literature curation

Genes (8):
EDN1, RET, HSP90AB1, PRR16, TMEM123, TP73, RB1CC1, CDK4

Set: positive regulation of cell size
Any process that increases cell size. (Gene Ontology, GO_0045793)
Link: http://amigo.geneontology.org/amigo/term/GO:0045793
